Transcription factor: POU3F2 (POU class 3 homeobox 2)
Species: Homo sapiens
Database: ChEA3 tissue library, adipose
Content: genes co-expressed with the factor in samples of this tissue

Co-expressed genes (300):
RP11-553L6.3 EIF4EP5 KRT8P10 RP11-73B8.2 RP11-438O11.1 RP11-23F23.3 CTC-260E6.2 SUCLG2P2 RP4-785G19.2 HPRT1P2 FAR1P1 RP11-451J24.1 ENSAP1 HNRNPA1P74 NIFKP6 SETP3 AC007395.4 TGIF1P1 KRT18P29 MTHFD2P7 PKMP2 CTD-2620I22.2 RP11-697N18.1 API5P1 AC104131.1
RP11-457K10.2 RANP8 CSNK1A1L PSMA6P1 API5P2 VDAC3P1 CLIC4P3 USP8P1 AC009506.2 FAF2P1 RP3-510O8.3 MKRN4P SRP72P1 HMGA1P6 IPO7P2 RAB1C EEF1GP3 USP12PY RPL36AP21 RPS7P6 RP11-446E9.1 RPS4XP6 ENSAP2 UBE2NL PPP2R2DP1
RP11-307I14.2 RPS4XP17 POLR2MP1 RP11-384B12.2 COPS5P1 WWP1P1 CTA-714B7.4 CYCSP52 RPL4P3 GS1-590J6.2 PGK1P2 GAPDHP37 BIRC8 RP11-92C4.4 RP11-613H2.2 GAPDHP29 RPS15AP25 GMFBP1 RP11-543E8.2 VDAC1P11 ANP32BP1 RP13-313G19.2 BRD7P5 SMARCE1P3 RP11-138H8.4
SERBP1P3 NUS1P4 SLC25A5P8 DHX9P1 RHBDF1P1 RP11-429H5.1 RPLP0P11 TUBB4BP7 TCEA1P3 HNRNPA1P43 ALDH7A1P3 OR7E162P CAP1P2 UBE2D3P1 SLC25A5P5 ACTN4P1 RP11-367O10.1 RP11-676M6.1 RP5-1158E12.2 PFN1P10 BLOC1S2P1 HNRNPH1P2 IPPKP1 RAB6D RPL34P33
RP11-1217F2.1 KRT8P5 RP1-146I3.1 PABPC1P10 AC016712.2 LA16C-3G11.7 AC000077.2 RP11-314A15.2 PSMC1P8 RP11-44N17.1 RP3-486I3.4 VTI1BP1 RPL17P20 AFG3L2P1 RPL18P13 EIF1P7 AC099535.4 RPS15AP9 SOCS5P5 EIF5P1 RPSAP11 HNRNPA3P2 POTEKP AC004854.5 RPL12P4
RP11-364L4.1 RPS4XP10 MYL6P2 CTAGE10P RP3-417G15.1 CLIC1P1 PRKAR1AP1 RPS4XP21 NPM1P8 NPM1P43 RP11-347C18.1 SNAP23P1 RPL7P5 RP11-28P17.3 TUBB8P9 NPM1P49 SDHDP2 RP11-296A18.5 RPS3AP22 RP3-426I6.2 RP11-388B24.4 H3P38 DDX10P2 RPL12P21 MTCO1P24
TCP1P1 RPL21P13 RP1-232L22__B.1 AP000619.6 AF131215.1 EIF2S2P3 AC092573.2 PKMP4 RP11-434I12.5 RPSAP28 RP11-305L7.5 CTC-398G3.2 AC006445.6 PKLR RPL24P4 BTF3P7 AC009502.1 RP4-775C13.1 HNRNPKP3 RP11-147K6.2 RP4-803A2.1 RP11-204K16.1 RP11-214N15.5 KCTD9P5 RPL31P11
RPL7AP38 HNRNPA1P46 NUFIP1P1 COP1P1 RP1-101G11.2 RP11-490K7.1 RP3-406A7.1 CCT4P1 RP11-356M20.1 EEF1B2P2 NPM1P46 BZW1P1 RP11-538P18.1 RP11-516A11.1 RPL4P4 RPSAP25 AC079305.5 EIF4A1P6 ATP5MC2P1 PSMC1P11 AC005014.5 RP11-313E4.1 RP11-109P14.8 AC104076.2 RP11-379K17.5
RPSAP23 ALDOAP2 HNRNPA1P18 ALDOAP1 CYCSP33 FAM8A3P RP11-51O6.1 RPL10P1 EIF5AP4 RPL17P51 EEF1A1P17 RP11-229A12.2 EEF1A1P15 MTND5P10 UBBP3 PABPC3 HNRNPA1P56 RP11-482L11.1 RP11-241J12.3 NUCKS1P1 RP11-325O24.2 RANP6 PROS2P RP11-329A14.2 RP11-417L14.1
AC068137.13 PHB1P10 AC114755.4 TLK1P1 RP11-795H16.2 RPS17P2 EXOC5P1 RP11-85G20.2 PA2G4P1 RPSAP31 RPL7P11 RP11-126D17.1 TUBB1P1 GK2 RPS8P3 HMGN2P40 RPL36AP6 PTBP1P RBM8B PRMT8 EEF1A1P7 RNF5P1 NUTF2P7 EIF1P4 CTD-2061E19.1
RP11-815J4.5 EIF5AP2 RP11-574M7.2 RP11-440K22.1 RP11-543B16.2 RP11-452K20.1 RPS8P6 FOXJ1 AC010492.2 RP11-829H16.2 SLC25A5P1 RP1-182O16.1 HNRNPA1L3 RP11-104D3.2 GAPDHP63 VDAC1P2 NACA3P TUBB8 BTF3P4 PRR13P4 KRT18P33 ZFAND6P1 AC108039.1 GRK6P1 H3-5
RPL21P6 CDC42P5 CTD-2350C19.5 EIF4A1P10 EEF1A1P29 ACTG1P11 ACTG1P2 KB-1205A7.1 SUMO4 DOCK11P1 PKMP1 RP11-458F8.3 BTF3L4P3 RP11-157J24.1 ATP5PBP7 ARL6IP1P1 HNRNPA3P15 UBE2D3P2 RP4-570O12.2 RP11-166J22.1 ACTBL2 RP5-1053E7.3 RP11-618N24.1 RPL7AP60 BTBD10P1
